Organism: Homo sapiens
Source: Probes & Drugs

Targets (7):
- KCNH2 (potassium voltage-gated channel subfamily H member 2): cellular pActivity 4.44
- LOX (lysyl oxidase): covalent; biochemical pActivity 5.16
- MAOB (monoamine oxidase B): cellular pActivity 4.33
- LOXL3 (lysyl oxidase like 3): cellular pActivity 5.17
- LOXL2 (lysyl oxidase like 2): covalent; biochemical pActivity 6.42; cellular pActivity 6.42
- AOC3 (amine oxidase copper containing 3): cellular pActivity 5.44
- MAOA (monoamine oxidase A): cellular pActivity 4.54

Compound: PD169089
